Organism: Caenorhabditis elegans
Source: WormBase anatomy annotations

Genes expressed here (1):
- lin-12 (lin-12/Notch intracellular domain): uncertain, WBPaper00002277

Structure: Z1.ppppp
post-embryonic cell of pedigree Z1.ppppp
Identifier: WBbt:0007679
Parent terms: is a post-embryonic cell; is a uterine rho cell (5L)
